Eye disease
Homo sapiens, miEAA, MNDR precursor

microRNAs (461):
hsa-mir-181c, hsa-mir-2861, hsa-mir-493, hsa-mir-340, hsa-mir-33b, hsa-mir-503, hsa-mir-299, hsa-mir-361, hsa-mir-10a, hsa-mir-711, hsa-mir-320e, hsa-mir-301b, hsa-mir-378f, hsa-mir-548a-2, hsa-mir-212, hsa-mir-499b, hsa-mir-517c, hsa-mir-194-1, hsa-mir-519a-2, hsa-mir-374a, hsa-mir-1302-6, hsa-mir-941-1, hsa-mir-2355, hsa-mir-561, hsa-mir-93,
hsa-mir-320b-2, hsa-mir-9-1, hsa-mir-518e, hsa-mir-1258, hsa-mir-518a-1, hsa-mir-372, hsa-mir-365b, hsa-mir-27b, hsa-mir-3130-2, hsa-mir-374b, hsa-mir-593, hsa-mir-873, hsa-mir-432, hsa-mir-512-2, hsa-mir-519b, hsa-mir-514a-2, hsa-mir-224, hsa-mir-521-2, hsa-mir-550a-3, hsa-mir-605, hsa-mir-519a-1, hsa-mir-497, hsa-mir-200b, hsa-mir-302e, hsa-mir-302a,
hsa-mir-320d-1, hsa-mir-519c, hsa-mir-103b-1, hsa-mir-668, hsa-mir-449c, hsa-mir-652, hsa-mir-19b-1, hsa-mir-103a-1, hsa-mir-185, hsa-mir-24-1, hsa-mir-671, hsa-mir-544b, hsa-mir-502, hsa-mir-492, hsa-mir-154, hsa-mir-151a, hsa-let-7d, hsa-mir-1302-4, hsa-mir-202, hsa-mir-489, hsa-mir-24-2, hsa-mir-195, hsa-mir-675, hsa-mir-1299, hsa-mir-542,
hsa-mir-187, hsa-mir-34b, hsa-mir-526a-1, hsa-mir-1285-2, hsa-let-7e, hsa-mir-99a, hsa-mir-196a-2, hsa-mir-1302-3, hsa-mir-1260a, hsa-mir-433, hsa-mir-1285-1, hsa-mir-1183, hsa-mir-148a, hsa-mir-100, hsa-mir-520c, hsa-mir-1293, hsa-mir-302c, hsa-mir-98, hsa-mir-21, hsa-mir-550a-1, hsa-mir-424, hsa-mir-642b, hsa-mir-1322, hsa-mir-513a-1, hsa-mir-124-3,
hsa-mir-29c, hsa-mir-141, hsa-mir-376a-1, hsa-mir-376a-2, hsa-mir-495, hsa-mir-135a-1, hsa-mir-296, hsa-mir-574, hsa-mir-1302-1, hsa-mir-133a-2, hsa-mir-371a, hsa-mir-208a, hsa-mir-10b, hsa-mir-9-2, hsa-mir-92a-2, hsa-mir-153-1, hsa-mir-1-2, hsa-mir-942, hsa-mir-92b, hsa-mir-624, hsa-mir-320d-2, hsa-mir-99b, hsa-mir-101-2, hsa-mir-1245a, hsa-mir-548c,
hsa-mir-25, hsa-mir-92a-1, hsa-mir-125b-2, hsa-mir-214, hsa-mir-708, hsa-mir-449b, hsa-let-7c, hsa-mir-221, hsa-mir-941-3, hsa-mir-301a, hsa-mir-376c, hsa-mir-515-2, hsa-mir-199b, hsa-mir-663b, hsa-mir-30c-2, hsa-mir-1273c, hsa-mir-26a-2, hsa-mir-378c, hsa-mir-367, hsa-mir-378b, hsa-mir-551a, hsa-mir-1301, hsa-mir-422a, hsa-mir-199a-1, hsa-mir-550a-2,
hsa-mir-218-2, hsa-mir-518c, hsa-mir-30d, hsa-mir-3179-3, hsa-mir-516b-1, hsa-mir-409, hsa-mir-526a-2, hsa-mir-548b, hsa-mir-331, hsa-mir-183, hsa-mir-208b, hsa-mir-29b-2, hsa-mir-181d, hsa-mir-204, hsa-mir-196b, hsa-mir-758, hsa-mir-145, hsa-mir-188, hsa-mir-216a, hsa-mir-2110, hsa-mir-1290, hsa-mir-3151, hsa-mir-577, hsa-mir-548d-1, hsa-mir-1303,
hsa-mir-186, hsa-mir-379, hsa-mir-1245b, hsa-mir-106b, hsa-mir-222, hsa-mir-516a-1, hsa-mir-105-2, hsa-mir-133a-1, hsa-mir-885, hsa-mir-378g, hsa-mir-7-3, hsa-let-7b, hsa-mir-425, hsa-mir-144, hsa-mir-1-1, hsa-mir-506, hsa-mir-22, hsa-mir-520g, hsa-mir-378a, hsa-mir-32, hsa-mir-152, hsa-mir-1234, hsa-mir-450b, hsa-mir-628, hsa-mir-514a-3,
hsa-mir-616, hsa-mir-182, hsa-mir-3179-2, hsa-mir-450a-1, hsa-mir-138-1, hsa-mir-126, hsa-mir-320b-1, hsa-mir-509-3, hsa-mir-128-2, hsa-mir-1233-1, hsa-mir-1179, hsa-mir-1323, hsa-mir-302f, hsa-mir-451b, hsa-mir-454, hsa-mir-1305, hsa-mir-376b, hsa-mir-514a-1, hsa-mir-518a-2, hsa-mir-184, hsa-mir-590, hsa-mir-15a, hsa-mir-26a-1, hsa-mir-498, hsa-mir-874,
hsa-mir-1302-8, hsa-mir-199a-2, hsa-mir-513a-2, hsa-mir-130a, hsa-mir-539, hsa-mir-29a, hsa-mir-550b-1, hsa-mir-342, hsa-mir-4257, hsa-mir-27a, hsa-mir-1915, hsa-mir-369, hsa-mir-488, hsa-mir-512-1, hsa-mir-15b, hsa-mir-136, hsa-mir-1231, hsa-mir-1224, hsa-mir-7-2, hsa-mir-30e, hsa-mir-655, hsa-mir-381, hsa-mir-520a, hsa-mir-584, hsa-mir-205,
hsa-mir-660, hsa-let-7f-2, hsa-mir-335, hsa-mir-513c, hsa-mir-105-1, hsa-mir-423, hsa-mir-598, hsa-mir-487b, hsa-let-7f-1, hsa-mir-216b, hsa-mir-34a, hsa-mir-151b, hsa-mir-23b, hsa-mir-129-2, hsa-mir-370, hsa-mir-518f, hsa-mir-18b, hsa-mir-200c, hsa-mir-33a, hsa-mir-215, hsa-mir-1233-2, hsa-mir-135a-2, hsa-mir-181b-2, hsa-mir-519d, hsa-mir-513b,
hsa-mir-378d-1, hsa-mir-31, hsa-mir-523, hsa-mir-520d, hsa-mir-515-1, hsa-mir-320c-2, hsa-mir-519e, hsa-mir-504, hsa-mir-1827, hsa-mir-218-1, hsa-mir-138-2, hsa-mir-211, hsa-mir-181b-1, hsa-mir-346, hsa-mir-20a, hsa-mir-330, hsa-mir-323a, hsa-mir-625, hsa-mir-373, hsa-mir-142, hsa-mir-34c, hsa-mir-1469, hsa-mir-1202, hsa-mir-500a, hsa-mir-362,
hsa-mir-1471, hsa-mir-339, hsa-mir-323b, hsa-mir-483, hsa-mir-122, hsa-mir-1271, hsa-mir-19b-2, hsa-mir-490, hsa-mir-191, hsa-mir-767, hsa-mir-378h, hsa-mir-30a, hsa-mir-150, hsa-mir-1228, hsa-mir-29b-1, hsa-mir-499a, hsa-mir-548a-3, hsa-mir-18a, hsa-mir-320c-1, hsa-mir-132, hsa-mir-572, hsa-mir-181a-1, hsa-mir-487a, hsa-mir-196a-1, hsa-mir-550b-2,
hsa-mir-365a, hsa-mir-338, hsa-mir-153-2, hsa-let-7a-2, hsa-mir-223, hsa-mir-146b, hsa-mir-3186, hsa-mir-125a, hsa-mir-1246, hsa-mir-30b, hsa-mir-516a-2, hsa-mir-155, hsa-mir-642a, hsa-mir-17, hsa-mir-455, hsa-mir-3196, hsa-mir-494, hsa-mir-4306, hsa-mir-193a, hsa-mir-1227, hsa-mir-1302-5, hsa-mir-615, hsa-mir-1296, hsa-mir-106a, hsa-mir-95,
hsa-mir-508, hsa-mir-148b, hsa-mir-324, hsa-mir-23a, hsa-mir-143, hsa-mir-517a, hsa-mir-302d, hsa-mir-524, hsa-mir-633, hsa-mir-548a-1, hsa-mir-103b-2, hsa-mir-127, hsa-mir-505, hsa-mir-30c-1, hsa-mir-522, hsa-mir-552, hsa-mir-516b-2, hsa-mir-431, hsa-mir-1302-2, hsa-mir-363, hsa-mir-9-3, hsa-mir-103a-2, hsa-mir-210, hsa-mir-532, hsa-mir-1909,
hsa-mir-452, hsa-mir-509-2, hsa-let-7g, hsa-mir-134, hsa-mir-1266, hsa-mir-501, hsa-mir-766, hsa-mir-146a, hsa-mir-1297, hsa-mir-200a, hsa-mir-3179-1, hsa-mir-328, hsa-mir-591, hsa-let-7i, hsa-mir-125b-1, hsa-mir-1275, hsa-mir-941-4, hsa-mir-377, hsa-mir-3940, hsa-mir-744, hsa-mir-135b, hsa-mir-140, hsa-mir-193b, hsa-mir-629, hsa-mir-192,
hsa-mir-659, hsa-mir-491, hsa-mir-329-1, hsa-mir-3130-1, hsa-mir-520f, hsa-mir-128-1, hsa-mir-337, hsa-mir-718, hsa-mir-570, hsa-mir-1181, hsa-mir-329-2, hsa-mir-16-2, hsa-mir-1229, hsa-mir-614, hsa-mir-149, hsa-mir-526b, hsa-mir-197, hsa-mir-190a, hsa-mir-1302-7, hsa-mir-500b, hsa-mir-1249, hsa-let-7a-3, hsa-mir-181a-2, hsa-mir-130b, hsa-mir-1256,
hsa-mir-7-1, hsa-mir-567, hsa-mir-509-1, hsa-mir-129-1, hsa-mir-124-2, hsa-mir-411, hsa-mir-485, hsa-mir-510, hsa-mir-139, hsa-mir-302b, hsa-mir-548d-2, hsa-mir-596, hsa-mir-410, hsa-mir-527, hsa-mir-26b, hsa-mir-525, hsa-mir-19a, hsa-mir-378e, hsa-mir-383, hsa-mir-450a-2, hsa-mir-521-1, hsa-mir-938, hsa-mir-1286, hsa-mir-378d-2, hsa-mir-194-2,
hsa-mir-382, hsa-mir-1207, hsa-mir-101-1, hsa-mir-16-1, hsa-mir-28, hsa-mir-124-1, hsa-let-7a-1, hsa-mir-378i, hsa-mir-345, hsa-mir-96, hsa-mir-20b
